Organism: Homo sapiens
Source: ChEA3 tissue library, fibroblast
Content: genes co-expressed with the factor in samples of this tissue

Co-expressed genes (300):
RP11-350E12.5, RBBP8P1, KRTAP4-16, UCN3, FOXI2, GAD2, OR7E148P, IFNL3P1, KLRK1, KLF15, GDF7, RP11-329N22.2, NTNG2, AFF2, HS3ST4, STAR, RP11-638L3.4, ERLIN2, EMCN, ANKRD34A, MAFA, AC092638.2, AICDA, LMOD2, WBP11P1,
RP5-928E24.4, RP1-296G17.3, TSPAN32, SACK1H, ADAMTS18, KLK12, CRB1, RP1-142F18.2, LLNLF-136C3.1, PROP1, IL13, RP11-1223D19.5, OR52E3P, RP5-837O21.2, RP11-290L1.6, DUSP8P2, AC008694.3, RP11-159K7.1, OR4G11P, MTND4P20, GAPDHP52, GSTA10P, REXO1L8P, ACTR3BP6, SLC25A6P1,
AC019178.3, PLEKHG7, GPR45, ENPP7, VN1R87P, RP11-191L9.5, LHFPL3, THAP12P6, AC060834.2, R3HDM2P2, PRAMEF33, SPATA31D1, DUX4L9, TGM6, TNRC18P3, FGFBP2, RFX6, TMEM252, POU4F2, RS1, NLRP4, AC004019.10, TRAF6P1, MAS1, RP11-417L14.1,
RP11-252A24.2, CCDC179, TBR1, CLEC6A, SLC22A7, DGAT2, RP11-333A23.2, PHACTR3, PROCA1, U40455.1, MED15P6, DPPA5, MEIOSIN, OR7E37P, GAN, FAM197Y8, HAO2, ADPRHL1, RIPPLY3, PSD4, FIGNL2, NOVA1, DLX5, SLC16A11, SLITRK2,
ARK2C, NF1P7, C1orf87, SLC6A10P, GIMAP4, NFATC3, UCP3, RASA4B, PCBD2, FAM110D, PNCK, DUSP8P1, CLEC12B, CSPG5, IRF4, CCDC170, SHISA9, ICA1, PPIAL4G, NR1H4, ZNF602P, ADCYAP1R1, TUBAL3, HMGB1P20, MIR9-1HG,
RP11-90H3.2, WDR87, NRG2, MOBP, ZNF688, VSIG8, RP11-330M2.4, LILRA4, RP11-885B4.2, DNAJB5P1, ADRB1, RND1, TRMT9B, FOXP3, ROS1, CYP1D1P, CD180, ATP8A2, CTC-479C5.12, RP11-700P18.2, CCDC78, CCR6, RP11-172F4.2, RP11-124L9.2, JAKMIP2,
TTF2, CHTOP, PPP1R9A, AC002429.5, FOXB1, GABRA1, SH2D7, CTD-2062F14.2, RP11-15K19.2, LDLRAD4, PCYT1B, AC008686.1, RFXAP, APOA2, CHRD, SNX18P12, KB-1980E6.2, RPL23AP35, PCDH8P1, YBX1P10, POM121L9P, DUX4, OR8B5P, PAX6, MSX1,
TMPRSS11B, FAM180B, ABC7-42418200C9.1, UPP2, AC004386.4, CKS1BP3, TMCO5B, PRODH2, SLC12A5, ASGR1, AC026369.1, HS3ST3B1, SLC16A10, PAH, AFMID, SACK1B, PEAK3, RP11-425L10.1, HNF1B, RP11-552F3.12, NOXRED1, GPATCH4, GSTM5, CIAO3, AC104306.1,
GABRA3, SKIDA1, IQCN, LILRA5, SUCLG2P4, NOVA2, TCEANC, RAB26, ATP13A4, FZD10, TMT1A, KCNJ16, RPS19P3, GRIA4, TLCD2, DOK2, SLC25A5P9, ETV3, PGLYRP2, AC115115.4, RP11-65E22.2, EXOC3L4, DMRTB1, SLC29A4P1, HMGB1P5,
RP11-558F24.2, CBX1P5, IGKV3OR22-2, CENPUP2, AC110754.3, DUTP4, OR4K5, RP11-51E20.1, IRGC, GOLGA2P6, AKR1C8, CST8, RP5-964H19.2, MEP1AP4, RP4-791K14.2, SBK3, HS3ST2, RPL23AP22, HDC, KLF8P1, FCGR3B, KYNUP3, BOD1L2, RPL6P21, FUT2,
PAX2, EPO, ABHD17AP6, TEX2, AF165138.7, SPRR2E, BCL10, RP11-333E13.4, ICOS, LMX1A, PGAM1P11, SPDYE7P, SUSD1, ZNF705D, AC140725.8, MPO, DLX6, AC074141.3, DYNC2I1, ZNF44, SFTPC, AGBL2, ARHGAP30, PAK5, MYO16,
BAIAP3, RP11-959F10.5, GARIN1B, RTEL1P1, RP11-527L4.9, PROSER3, ERBB4, NDRG2, TECTB, TMEM41A, RP11-69H7.2, PXYLP1, DCAKD, LCE1B, TMEM156, EPB41L1, PRR9, UBE3D, KDM3B, CTB-47B11.1, AC006987.6, VWA5B2, SCLY, DPEP3, PPIE

Transcription factor: DLX3 (distal-less homeobox 3)
